peptidyl-cysteine S-trans-nitrosylation
Arabidopsis thaliana, Gene Ontology annotations

Transfer of a nitric oxide (NO) group from one cysteine residue to another.

Identifier: GO:0035606
Synonyms: cysteine to cysteine nitrosylation; cysteine-to-cysteine transnitrosylation; S-transnitrosylation
Parent terms: is a peptidyl-cysteine S-nitrosylation
Aspect: biological process
Evidence codes: IDA direct assay

Genes annotated directly (1):
- CAT3: acts upstream of or within, IDA PMID:32330424
